phosphomannomutase activity
Rattus norvegicus, Gene Ontology annotations

Catalysis of the reaction: alpha-D-mannose 1-phosphate = D-mannose 6-phosphate.

Identifier: GO:0004615
Parent terms: is a intramolecular phosphotransferase activity
Aspect: molecular function
Evidence codes: IBA biological aspect of ancestor; IEA electronic annotation; ISO sequence orthology

Genes annotated directly (2):
- Pmm1 (phosphomannomutase 1): enables, IEA; ISO
- Pmm2 (phosphomannomutase 2): enables, IEA; IBA; ISO
